Organism: Bos taurus
Source: Gene Ontology annotations
Aspect: biological process
Evidence codes: IEA electronic annotation

Genes annotated directly (1):
- NOTCH1 (notch receptor 1): involved in, IEA

GO term: coronary sinus valve morphogenesis
The process in which the structure of the coronary sinus valve is generated and organized.
Identifier: GO:0003182
Parent terms: is a heart valve morphogenesis; part of coronary sinus valve development
